Organism: Homo sapiens
Source: Probes & Drugs

Targets (11):
- ADRA2C (adrenoceptor alpha 2C): biochemical pActivity 5.46
- HTR3A (5-hydroxytryptamine receptor 3A): biochemical pActivity 5.26
- CYP2C8 (cytochrome P450 family 2 subfamily C member 8): biochemical pActivity 5.11
- TMEM97 (transmembrane protein 97): biochemical pActivity 5.95
- HTR6 (5-hydroxytryptamine receptor 6): biochemical pActivity 5.28
- SIGMAR1 (sigma receptor chaperone 1): biochemical pActivity 5.93
- KCNH2 (potassium voltage-gated channel subfamily H member 2): biochemical pActivity 5.52
- CYP2C9 (cytochrome P450 family 2 subfamily C member 9): biochemical pActivity 4.82
- NDUFS2 (NADH:ubiquinone oxidoreductase core subunit S2): biochemical pActivity 7.29; cellular pActivity 7.29
- HTR2B (5-hydroxytryptamine receptor 2B): biochemical pActivity 6.25
- CHRM2 (cholinergic receptor muscarinic 2): biochemical pActivity 5.31

Compound: BAY-179
